microRNA set: Transcriptional Regulation by TP53
Species: Homo sapiens
Database: miEAA, miRPathDB Reactome mature

microRNAs (127):
- hsa-let-7a-5p
- hsa-let-7b-5p
- hsa-let-7c-5p
- hsa-let-7e-5p
- hsa-let-7f-2-3p
- hsa-miR-106a-5p
- hsa-miR-106b-5p
- hsa-miR-1180-3p
- hsa-miR-1255a
- hsa-miR-1255b-5p
- hsa-miR-125a-5p
- hsa-miR-125b-5p
- hsa-miR-1297
- hsa-miR-130a-3p
- hsa-miR-130b-3p
- hsa-miR-133b
- hsa-miR-148a-3p
- hsa-miR-149-5p
- hsa-miR-152-3p
- hsa-miR-155-5p
- hsa-miR-15a-5p
- hsa-miR-15b-5p
- hsa-miR-16-5p
- hsa-miR-17-3p
- hsa-miR-17-5p
- hsa-miR-182-5p
- hsa-miR-1825
- hsa-miR-184
- hsa-miR-185-5p
- hsa-miR-186-5p
- hsa-miR-193a-3p
- hsa-miR-193a-5p
- hsa-miR-193b-3p
- hsa-miR-195-5p
- hsa-miR-19a-3p
- hsa-miR-19b-3p
- hsa-miR-200b-3p
- hsa-miR-200c-3p
- hsa-miR-203a-5p
- hsa-miR-205-5p
- hsa-miR-20a-5p
- hsa-miR-20b-5p
- hsa-miR-21-5p
- hsa-miR-2115-5p
- hsa-miR-212-3p
- hsa-miR-22-3p
- hsa-miR-221-3p
- hsa-miR-222-3p
- hsa-miR-223-3p
- hsa-miR-23b-3p
- hsa-miR-24-3p
- hsa-miR-26a-5p
- hsa-miR-296-3p
- hsa-miR-29a-3p
- hsa-miR-29b-3p
- hsa-miR-29c-3p
- hsa-miR-301a-3p
- hsa-miR-301b-3p
- hsa-miR-30a-3p
- hsa-miR-30a-5p
- hsa-miR-3118
- hsa-miR-3173-3p
- hsa-miR-323a-3p
- hsa-miR-34a-5p
- hsa-miR-361-5p
- hsa-miR-3666
- hsa-miR-382-3p
- hsa-miR-423-3p
- hsa-miR-429
- hsa-miR-4295
- hsa-miR-4464
- hsa-miR-4465
- hsa-miR-4527
- hsa-miR-454-3p
- hsa-miR-4661-3p
- hsa-miR-4725-5p
- hsa-miR-4748
- hsa-miR-4777-5p
- hsa-miR-484
- hsa-miR-494-3p
- hsa-miR-497-5p
- hsa-miR-5003-5p
- hsa-miR-504-5p
- hsa-miR-518d-5p
- hsa-miR-518e-5p
- hsa-miR-518f-5p
- hsa-miR-519a-5p
- hsa-miR-519b-5p
- hsa-miR-519c-5p
- hsa-miR-519d-3p
- hsa-miR-520c-5p
- hsa-miR-522-5p
- hsa-miR-523-5p
- hsa-miR-541-3p
- hsa-miR-548aa
- hsa-miR-548ap-3p
- hsa-miR-548as-3p
- hsa-miR-548at-3p
- hsa-miR-548ay-3p
- hsa-miR-548b-3p
- hsa-miR-548t-3p
- hsa-miR-5696
- hsa-miR-574-3p
- hsa-miR-579-3p
- hsa-miR-6069
- hsa-miR-6074
- hsa-miR-615-3p
- hsa-miR-622
- hsa-miR-625-3p
- hsa-miR-628-3p
- hsa-miR-646
- hsa-miR-6503-5p
- hsa-miR-652-3p
- hsa-miR-654-5p
- hsa-miR-664b-3p
- hsa-miR-6757-5p
- hsa-miR-6765-5p
- hsa-miR-6891-5p
- hsa-miR-6894-5p
- hsa-miR-7154-3p
- hsa-miR-744-5p
- hsa-miR-766-5p
- hsa-miR-92a-1-5p
- hsa-miR-92a-3p
- hsa-miR-93-5p
- hsa-miR-96-5p
- hsa-miR-99a-5p
